ATP-dependent peptidase activity (GO:0004176)
Mus musculus, miEAA, GO Annotations indirect mature

microRNAs (4):
mmu-miR-205-5p, mmu-miR-712-5p, mmu-miR-380-5p, mmu-miR-3066-5p
